STAT6 (signal transducer and activator of transcription 6)
Homo sapiens, TFLink, small-scale evidence

Targets (40):
- SOCS1 (suppressor of cytokine signaling 1): chromatin immunoprecipitation assay, inferred by curator [GTRD, KEGG_via_DoRothEA, TRRUST]; PMID 15199062, 27899662, 27924024, 29087512, 18342537
- IL4 (interleukin 4): inferred by curator [KEGG_via_DoRothEA, TRRUST]; PMID 12605697, 27899662, 12776189, 20214667, 16647686, 20225206 and 4 more
- CYP2E1 (cytochrome P450 family 2 subfamily E member 1): inferred by curator [TRRUST]; PMID 29087512, 20723539
- MT-CO2 (mitochondrially encoded cytochrome c oxidase II): chromatin immunoprecipitation assay, electrophoretic mobility shift assay, inferred by curator [HTRI]; PMID 17237818, 22900683
- CD40 (CD40 molecule): chromatin immunoprecipitation assay, inferred by curator [GTRD, TRRUST]; PMID 11086058, 29087512, 27924024
- IRF4 (interferon regulatory factor 4): inferred by curator [TRRUST]; PMID 29087512, 10601358
- CNR1 (cannabinoid receptor 1): inferred by curator [TRRUST]; PMID 18156315, 29087512
- TLR4 (toll like receptor 4): chromatin immunoprecipitation assay, inferred by curator [GTRD, TRRUST]; PMID 27924024, 29087512, 16433852
- CCL11 (C-C motif chemokine ligand 11): inferred by curator [TRRUST]; PMID 14660485, 20169197, 17541284, 10586089, 29087512
- IL13 (interleukin 13): inferred by curator [TRRUST]; PMID 12776189, 29087512
- ALOX12 (arachidonate 12-lipoxygenase, 12S type): inferred by curator [TRRUST]; PMID 29087512, 10657944
- CCL26 (C-C motif chemokine ligand 26): inferred by curator [TRRUST]; PMID 15589317, 29087512, 11544308, 18342537
- FOS (Fos proto-oncogene, AP-1 transcription factor subunit): chromatin immunoprecipitation assay, inferred by curator [FANTOM4_via_DoRothEA, GTRD, TRRUST]; PMID 11922943, 7588632, 20211142, 27924024, 29087512, 18342537
- ITGA2B (integrin subunit alpha 2b): inferred by curator [TRRUST]; PMID 20652946, 29087512
- RHOA (ras homolog family member A): chromatin immunoprecipitation assay, inferred by curator [GTRD, TRRUST]; PMID 29087512, 27924024, 19857574
- SIDT1 (SID1 transmembrane family member 1): inferred by curator [TRRUST]; PMID 29087512, 18342537
- SELE (selectin E): inferred by curator [TRRUST]; PMID 29087512, 9092569
- SELP (selectin P): inferred by curator [TRRUST]; PMID 10364072, 29087512
- FOSB (FosB proto-oncogene, AP-1 transcription factor subunit): inferred by curator [TRRUST]; PMID 29087512, 18342537
- PTGS2 (prostaglandin-endoperoxide synthase 2): inferred by curator [HTRI, TRRUST]; PMID 17237818, 29087512, 22900683
- ALOX15 (arachidonate 15-lipoxygenase): inferred by curator [TRRUST]; PMID 29087512, 10657944, 12517954
- COL1A2 (collagen type I alpha 2 chain): inferred by curator [TRRUST]; PMID 29087512, 14603527
- CXCL8 (C-X-C motif chemokine ligand 8): inferred by curator [TRRUST]; PMID 29087512, 16004996
- DUSP1 (dual specificity phosphatase 1): inferred by curator [TRRUST]; PMID 29087512, 18342537
- COL1A1 (collagen type I alpha 1 chain): inferred by curator [TRRUST]; PMID 29087512, 14603527
- CYSLTR1 (cysteinyl leukotriene receptor 1): inferred by curator [TRRUST]; PMID 29087512, 16210619
- EGLN3 (egl-9 family hypoxia inducible factor 3): inferred by curator [TRRUST]; PMID 29087512, 18342537
- IRF1 (interferon regulatory factor 1): chromatin immunoprecipitation assay, inferred by curator [FANTOM4_via_DoRothEA, GTRD, IntAct_via_DoRothEA]; PMID 24234451, 8810328, 20211142, 10528163, 27924024
- SELENOP (selenoprotein P): inferred by curator [TRRUST]; PMID 10364072, 29087512
- ORMDL3 (ORMDL sphingolipid biosynthesis regulator 3): chromatin immunoprecipitation assay, inferred by curator [GTRD, TRRUST]; PMID 27924024, 29087512, 23461825
- CISH (cytokine inducible SH2 containing protein): chromatin immunoprecipitation assay, inferred by curator [GTRD, KEGG_via_DoRothEA, TRRUST]; PMID 27924024, 29087512, 18342537, 27899662
- HSD3B2 (hydroxy-delta-5-steroid dehydrogenase, 3 beta- and steroid delta-isomerase 2): inferred by curator [TRRUST]; PMID 29087512, 15632317
- FCER2 (Fc epsilon receptor II): inferred by curator [TRRUST]; PMID 9686563, 29087512
- SLC26A4 (solute carrier family 26 member 4): chromatin immunoprecipitation assay, inferred by curator [GTRD, TRRUST]; PMID 29087512, 27924024, 24429829
- IL1R1 (interleukin 1 receptor type 1): inferred by curator [TRRUST]; PMID 29087512, 8757327
- CCL17 (C-C motif chemokine ligand 17): chromatin immunoprecipitation assay, electrophoretic mobility shift assay, inferred by curator [HTRI, TRRUST]; PMID 18191727, 16810739, 29087512, 22900683
- OPRM1 (opioid receptor mu 1): inferred by curator [TRRUST]; PMID 29087512, 20828825
- BCL2L1 (BCL2 like 1): inferred by curator [TRED]; PMID 17202159
- ADRA2B (adrenoceptor alpha 2B): inferred by curator [TRRUST]; PMID 29087512, 15037199
- STAT1 (signal transducer and activator of transcription 1): chromatin immunoprecipitation assay, inferred by curator [GTRD, TRRUST]; PMID 19440213, 29087512, 27924024
